Disease: Stiff-Person syndrome
Species: Rattus norvegicus
Database: Alliance of Genome Resources disease annotations
Description: A movement disease that is of unknown etiology characterized by progressive rigidity.
Identifier: DOID:13366
Synonyms: congenital stiff-man syndrome; congenital stiff-person syndrome; familial startle disease; hereditary hyperekplexia; Moersch Woltmann Syndrome; SPS
Parent terms: is a hyperekplexia; is a syndrome; is a spinal cord disease; is a autoimmune disease of the nervous system; is a movement disease
Evidence codes: IEA electronic annotation

Associated genes (3):
- Gad2 (glutamate decarboxylase 2): implicated via orthology, IEA based on Gad2 (Mmu)
- Hsd17b4 (hydroxysteroid (17-beta) dehydrogenase 4): implicated via orthology, IEA based on HSD17B4 (Hsa)
- Trak1 (trafficking kinesin protein 1): implicated via orthology, IEA based on Trak1 (Mmu)
